Disease: placental insufficiency
Species: Drosophila melanogaster
Database: Alliance of Genome Resources disease annotations
Description: A placenta disease that is characterized by insufficient blood flow to the placenta during pregnancy.
Identifier: DOID:3891
Synonyms: placental dysfunction; uteroplacental insufficiency; uteroplacental vascular insufficiency
Parent terms: is a placenta disease
Evidence codes: IEA electronic annotation

Associated genes (11):
- Cyp4d2 (Cytochrome P450 4d2): marker via orthology, IEA based on Cyp19a1 (Rno)
- Nmdar1 (NMDA receptor 1): marker via orthology, IEA based on Grin1 (Rno)
- Cyp4ad1 (Cytochrome P450 4ad1): marker via orthology, IEA based on Cyp19a1 (Rno)
- ItgaPS4 (Integrin alphaPS4 subunit): marker via orthology, IEA based on Itga2 (Rno)
- Spn28Dc (Serpin 28Dc): marker via orthology, IEA based on SERPINE1 (Hsa)
- Nmdar2 (NMDA receptor 2): marker via orthology, IEA based on Grin2a (Rno), Grin2b (Rno)
- Cyp4d1 (Cytochrome P450 4d1): marker via orthology, IEA based on Cyp19a1 (Rno)
- Cyp4p1 (Cytochrome P450 4p1): marker via orthology, IEA based on Cyp19a1 (Rno)
- Cyp4g1 (Cytochrome P450 4g1): marker via orthology, IEA based on Cyp19a1 (Rno)
- Cyp312a1 (Cytochrome P450 312a1): marker via orthology, IEA based on Cyp19a1 (Rno)
- srl (spargel): marker via orthology, IEA based on Ppargc1a (Rno)
